Organism: Homo sapiens
Source: Enrichr library BioPlex 2017
Set type: proteins that physically interact with the named protein or belong to its complex
Resource: http://bioplex.hms.harvard.edu/

Genes (46):
- ZNF639 (zinc finger protein 639)
- MTMR4 (myotubularin related protein 4)
- DMXL2 (Dmx like 2)
- TRIM33 (tripartite motif containing 33)
- CRTC2 (CREB regulated transcription coactivator 2)
- CEP85 (centrosomal protein 85)
- SIX4 (SIX homeobox 4)
- INPP4A (inositol polyphosphate-4-phosphatase type I A)
- QRICH1 (glutamine rich 1)
- PRADC1 (protease associated domain containing 1)
- PABIR2 (PABIR family member 2)
- SBNO1 (strawberry notch homolog 1)
- LPP (LIM domain containing preferred translocation partner in lipoma)
- KIF2C (kinesin family member 2C)
- AXIN1 (axin 1)
- RIOK1 (RIO kinase 1)
- MTG2 (mitochondrial ribosome associated GTPase 2)
- ERN1 (endoplasmic reticulum to nucleus signaling 1)
- SRRT (serrate, RNA effector molecule)
- R3HDM1 (R3H domain containing 1)
- RAD54L (RAD54 like)
- NDC80 (NDC80 kinetochore complex component)
- INPP5K (inositol polyphosphate-5-phosphatase K)
- HTRA2 (HtrA serine peptidase 2)
- TRMT1 (tRNA methyltransferase 1)
- PLA2G10 (phospholipase A2 group X)
- RPS6KA3 (ribosomal protein S6 kinase A3)
- ZBTB2 (zinc finger and BTB domain containing 2)
- NFATC2IP (nuclear factor of activated T cells 2 interacting protein)
- TRAF2 (TNF receptor associated factor 2)
- SHB (SH2 domain containing adaptor protein B)
- ARFGAP3 (ARF GTPase activating protein 3)
- BIRC2 (baculoviral IAP repeat containing 2)
- NET1 (neuroepithelial cell transforming 1)
- TRIM24 (tripartite motif containing 24)
- PKP2 (plakophilin 2)
- ZHX3 (zinc fingers and homeoboxes 3)
- HMGCL (3-hydroxy-3-methylglutaryl-CoA lyase)
- GFER (growth factor, augmenter of liver regeneration)
- PINX1 (PIN2 (TERF1) interacting telomerase inhibitor 1)
- GNPTG (N-acetylglucosamine-1-phosphate transferase subunit gamma)
- NUP35 (nucleoporin 35)
- PCCA (propionyl-CoA carboxylase subunit alpha)
- ASPH (aspartate beta-hydroxylase)
- NUF2 (NUF2 component of NDC80 kinetochore complex)
- EIF4G3 (eukaryotic translation initiation factor 4 gamma 3)

Gene list: WDYHV1
